Organism: Macaca mulatta
Source: Gene Ontology annotations
Aspect: biological process
Evidence codes: IEA electronic annotation

Genes annotated directly (1):
- FOXB1 (forkhead box B1): involved in, IEA

GO term: mammillothalamic axonal tract development
The progression of the mammillothalamic axonal tract, from its formation to the mature structure. The mammillothalamic tract is the collection of axons that connects the two major subdivisions of the diencephalon (hypothalamus and thalamus) and closes the diencephalic circuit.
Identifier: GO:0061374
Parent terms: is a animal gross anatomical part developmental process; part of mammillary axonal complex development
